Gene list: lipid phosphorylation
Species: Homo sapiens
Database: Harmonizome dataset GO Biological Process Annotations 2015
Description: The process of introducing one or more phosphate groups into a lipid, any member of a group of substances soluble in lipid solvents but only sparingly soluble in aqueous solvents. (Gene Ontology, GO_0046834)
Link: http://amigo.geneontology.org/amigo/term/GO:0046834
Set type: biological process

Genes (36):
SPHK2, PIK3CA, AGK, PIK3R3, BPNT1, PIP5KL1, PI4K2B, PIK3CG, PIP4K2C, PIK3R6, PIK3CD, PIK3R1, INPP1, IMPA2, PI4K2A, IP6K1, PIKFYVE, PI4KA, PIK3CB, PIP5K1C, PIP5K1A, PIK3C2B, SMG1, CERK, PIK3C3,
PIP4K2A, IMPA1, PI4KB, IP6K2, BPNT2, PIK3R2, PIP4K2B, PIK3C2G, SPHK1, PIP5K1B, PIK3C2A
